# SM1R.a

Organism: Caenorhabditis elegans
Source: WormBase anatomy annotations

post-embryonic cell of pedigree SM1R.a

Genes expressed here (1):
- dig-1 (Mesocentin): WBPaper00028377

Identifier: WBbt:0007298
Parent terms: is a post-embryonic cell
